Organism: Bos taurus
Source: Gene Ontology annotations
Aspect: biological process
Evidence codes: IEA electronic annotation

Genes annotated directly (1):
- TGFB1 (transforming growth factor beta 1): involved in, IEA

GO term: negative regulation of natural killer cell mediated cytotoxicity directed against tumor cell target
Any process that stops, prevents, or reduces the frequency, rate, or extent of natural killer cell mediated cytotoxicity directed against tumor cell target.
Identifier: GO:0002859
Synonyms: down regulation of natural killer cell mediated cytotoxicity directed against tumor cell target; down-regulation of natural killer cell mediated cytotoxicity directed against tumor cell target; downregulation of natural killer cell mediated cytotoxicity directed against tumor cell target
Parent terms: is a negative regulation of natural killer cell mediated immune response to tumor cell; is a regulation of natural killer cell mediated cytotoxicity directed against tumor cell target; is a negative regulation of natural killer cell mediated cytotoxicity
Regulates: negatively regulates natural killer cell mediated cytotoxicity directed against tumor cell target
